Organism: Homo sapiens
Source: SignatureDB (Staudt laboratory)

Genes (12):
ADH4, CNOT8, FBXO9, FLOT2, FOXO3, KLF13, LGI3, MARCHF8, RSU1, SERINC3, TARS3, VEZF1

Set: QUIESCENCE HEME CLUSTER3
